5'-adenylyl sulfate transmembrane transport
Sus scrofa, Gene Ontology annotations

The process in which 5'-adenylyl sulfate is transported across a membrane.

Identifier: GO:1902558
Synonyms: adenosine 5'-phosphosulfate transmembrane transport
Parent terms: is a purine ribonucleotide transport; is a adenine nucleotide transport; is a sulfur compound transport; is a purine-containing compound transmembrane transport; is a nucleotide transmembrane transport
Aspect: biological process
Evidence codes: IEA electronic annotation

Genes annotated directly (1):
- SLC35B2 (solute carrier family 35 member B2): involved in, IEA
